# Direct p53 effectors

Organism: Rattus norvegicus
Source: NCI-Nature Pathway Interaction Database, Enrichment Map gene sets
Note: members projected from human orthologs

Genes (117):
Ccng1 Dgcr8 Scn3b Atf3 Bcl2l1 Igfbp3 Rnf144b Fas Ctsd Carm1 Btg2 Ccnb1 Cav1 Pou4f2 Serpine1 Tyrp1 Taf9 Ccnk Tp53bp2 Steap3 Pms2 Casp1 Nfyb Tp63 Htt
Gadd45a Apc Epha2 Hdac2 Tp53 Ndrg1 Zfp385a Triap1 Bid Irf5 Cebpz Perp Hgf Pml Cse1l Tigar Bcl6 Pycard Bcl2l2 Mdm2 Col18a1 Sfn Msh2 Gpx1 Cdkn1a
Foxa1 Bax Bnip3l Smarca4 Apaf1 Mmp2 Rrm2b Tada2b Dkk1 Bcl2 Tgfa Vcan Dusp1 Ppm1j Tp73 Jun Dusp5 Prdm1 Edn2 Prkab1 Ppp1r13b Pidd1 Egfr Tsc2 Met
Sp1 Bak1 Sh2d1a Pten Bcl2a1 Ddx5 Fdxr E2f3 Kat2a Aifm2 Nfyc Cx3cl1 Bdkrb2 Pcbp4 Tnfrsf10b Pcna Nlrc4 Afp Casp6 E2f1 Mcl1 Bcl2l14 Rchy1 Tap1 Serpinb5
Cd82 Mlh1 Spp1 Tp53inp1 Prmt1 Sesn1 Crebbp Rb1 Gdf15 Nfya Hic1 Lif Drosha Vdr Plk3 Ddit4 Trrap
